Organism: Homo sapiens
Source: ChEA3 tissue library, hematopoietic
Content: genes co-expressed with the factor in samples of this tissue

Co-expressed genes (300):
RP11-157E21.2 RP5-866L20.2 ADAMTS8 KCND1 ATP5F1AP1 ATP5F1AP7 RP11-136B18.1 MTMR4 PSMD2 NHSL2 HNRNPA1P50 RP11-211N8.6 ELP5 DNAJB1P1 RPL7P21 RP11-15B17.2 LINGO2 SGPL1 COX4I1P1 RPL7AP31 MPDZ CCNHP1 ABCB4 FAM86B2 UBE2L2
PLEKHO2 RP11-958N24.2 PHTF1 TMIE KCNQ1 SLC25A11 ZDHHC16 AC068533.7 SLC25A29 PCED1A RP11-321N4.5 KRT18P62 BBS2 RABEPK HABP4 EFL1 DEDD2 THSD1 UAP1L1 UBE3C PREX2 RP11-106J23.1 RP11-335E14.1 TM9SF4 ING4
VN1R20P RP11-158L12.2 NF1P9 NRXN3 DYNC2I1 DZIP1L GDF11 RP11-48B14.1 C3orf18 RPL30P5 ITPKC RP3-355L5.3 TBATA KRT18P2 AC069257.6 ZNF7 HSD3BP3 HOXA4 ERG28 NDUFAF4P2 SYK MRPS27 TP53I3 SCGB3A1 CD4
OR52N5 RP11-122L4.2 RP13-638C3.6 RP11-927P21.7 STARD3 MIR1199 DOCK1 HNRNPA1P56 ROPN1L S100A11 C1DP5 C19orf73 SNX33 NOMO2 KANSL2 DNAAF8 TRGV5 ATG9B RP11-305M3.2 ZSWIM8 RP11-125O5.2 ETNK2 MCEMP1 KRTAP4-16 KRT18P60
RP11-366M4.11 HNRNPCP6 NCF2 FPR2 NFE2L3 ETFA FAM8A6P GIMAP2 RP11-384L8.2 CNN2 MNDA AAR2 MYCT1 RAB31 CHCHD6 TAS2R46 DOC2GP RP11-182J1.14 C1orf162 AGTRAP HADH GJB7 CYCSP23 CDA RP11-779O18.2
SOX10 SIRPB1 ARF4P2 FLVCR2 UIMC1 SIRPD C1GALT1P2 RYK CIMIP6 C3AR1 PGD TMPOP2 RP11-244N20.7 KRT18P15 FPR1 RP5-988G15.1 PRELID1 RP11-685B14.1 HNRNPA1P6 OR52K3P FCGR1A RP11-48B3.2 STEAP3 RP11-584P21.4 COL11A2P1
PARG ALKBH5 SIGLEC26P FBXL22 RP11-515C16.7 GOLGA6L4 MPC1L HUWE1 RPL11 KRT18P41 DEFB123 CPAP HNRNPA1P37 LYPLA2P1 BATF TLR8 MSRB1 FGF16 TRAM1L1 TMEM86A NCKIPSD AC008984.7 FRG2FP DCSTAMP THNSL2
AC073135.3 RP11-379J13.1 PRCC AC012501.3 RPS18 S1PR2 AC013404.1 CYCSP5 CARF ALOX5AP RP1-199J3.5 RP11-548K12.5 STAT3 RP11-268P4.2 TIPE2 HPS5 FMO4 RP11-6C10.1 RP4-798A17.5 ORM1 CDK5P1 DEFB122 RNF138P1 HLA-DRB4 ACD
TWF2 AC026954.6 GCNT1P3 GPR84 CH17-223I5.1 TYROBP RP11-212D3.2 AC000111.4 GXYLT1P2 SYNM RP11-332G1.1 AC009963.4 HNRNPA3P1 FUNDC1 RAB40C RP11-77K12.5 AC004951.5 RPL17P40 ADRA1D CDC42 AGPAT2 ITFG1 IL3RA IGHEP2 ELOVL3
CIMIP2C RAC2 RNFT1 RP11-107F6.4 BRMS1 RAB5IF NLRC4 FBXW2 RP4-736I12.1 TMSB4X PRKCD RNF138 CD101 ZNF800 NPM1P9 RP3-406A7.3 FDPS RP11-451F20.1 P2RY13 ABHD6 CCL27 RP11-466G12.2 C1QTNF3 ZNF70P1 RNF212B
AC083822.2 MRPL17 GPBP1L1 SART3 PLBD1 ABHD4 OR5H15 FGFR3P1 TRAPPC1 PADI2 PFN1 PADI4 PBX1 RHOG SIGLEC14 RP11-747H12.4 RP11-478C6.5 ADGRE3 CH17-39B16.2 IPO7P1 CYP2C60P YWHAB ARF5 RPL23AP36 DPPA5P2
RP11-532F6.2 SNX27 RP4-576H24.2 S100A8 PSAP HP ANKRD34B SNX10 CLEC12A LGALS2 ATP6AP1 RPL7L1P1 TUBA5P LIPM PILRA NOMO3 ARF1 RP11-864G5.8 HMGB1P35 RP11-272L13.2 R3HDM1 MTATP6P23 CTA-313A17.2 CAB39L GXYLT1P5

Transcription factor: DNTTIP1 (deoxynucleotidyltransferase terminal interacting protein 1)
